Pulp calcification
Homo sapiens, Human Phenotype Ontology gene annotations

Pulp calcifications may appear as punctate calcifications, irregular, roughly spherical mineralized masses in any part of the pulp. It may occur isolated or associated to calcifications elsewhere such as the carotid arteries and kidneys. The diagnosis pulp calcifications can be established using radiological studies.

Identifier: HP:0003771
Synonyms: Pulp calcifications; Pulp denticles; Pulp stones; Pulpoliths
Parent terms: is a Abnormal dental pulp morphology
Child terms with annotated genes: Dagger-shaped pulp calcifications (1)

Genes with this phenotype in their diseases (9):
- C1R (complement C1r): Periodontal Ehlers-Danlos syndrome (ORPHA:75392, frequent)
- C1S (complement C1s): Periodontal Ehlers-Danlos syndrome (ORPHA:75392, frequent)
- COL1A1 (collagen type I alpha 1 chain): Classical Ehlers-Danlos syndrome (ORPHA:287, frequent)
- COL5A1 (collagen type V alpha 1 chain): Classical Ehlers-Danlos syndrome (ORPHA:287, frequent)
- COL5A2 (collagen type V alpha 2 chain): Classical Ehlers-Danlos syndrome (ORPHA:287, frequent)
- DSPP (dentin sialophosphoprotein): dentin dysplasia type II (OMIM:125420)
- FAM20A (FAM20A golgi associated secretory pathway pseudokinase): Enamel-renal syndrome (ORPHA:1031, frequent)
- FGF3 (fibroblast growth factor 3): Otodental syndrome (ORPHA:2791, frequent)
- GALNT3 (polypeptide N-acetylgalactosaminyltransferase 3): tumoral calcinosis, hyperphosphatemic, familial, 1 (OMIM:211900)
